# GO0035116 embryonic hindlimb morphogenesis

Organism: Mus musculus
Source: miEAA, miRWalk GO mature

microRNAs (17):
mmu-miR-106b-5p, mmu-miR-136-5p, mmu-miR-146a-5p, mmu-miR-15a-5p, mmu-miR-17-5p, mmu-miR-181a-5p, mmu-miR-200a-3p, mmu-miR-20a-5p, mmu-miR-24-3p, mmu-miR-324-3p, mmu-miR-340-5p, mmu-miR-34a-5p, mmu-miR-34b-5p, mmu-miR-425-5p, mmu-miR-541-5p, mmu-miR-758-3p, mmu-miR-9-5p
